Set: Positive Regulation of Alcohol Biosynthetic Process (GO:1902932)
Species: Homo sapiens
Database: Enrichr library GO Biological Process 2026
Set type: genes annotated to a Gene Ontology biological process
Resource: http://www.geneontology.org/

Genes (20):
SCAP, PRKACA, ABCG1, QKI, WNT4, PTH1R, BMP6, SREBF1, PAQR3, SREBF2, PTH, PRKAA1, CD244, GNAI1, MBTPS2, FGF1, SNCA, KPNB1, AVPR1B, MAPK1
